Organism: Caenorhabditis elegans
Source: WormBase anatomy annotations

Genes expressed here (6):
- anmt-2 (Nicotinamide N-methyltransferase): WBPaper00005281
- egl-18 (Putative transcription factor egl-18): WBPaper00004833
- rad-54.L2 (Helicase ARIP4;Helicase ATP-binding domain-containing protein): WBPaper00040986
- eor-1 (C2H2-type domain-containing protein;Zinc finger protein): WBPaper00040986
- elt-6 (Transcription factor elt-6): WBPaper00004833
- hcp-3 (Histone H3-like centromeric protein hcp-3): uncertain, WBPaper00005281

Structure: ABalpaaapa
embryonic cell
Identifier: WBbt:0006618
Parent terms: is a embryonic cell
